Relations of Homo sapiens TMEM86B in curated interaction databases, through Pathway Commons

TMEM86B interacts with AQP6 (IntAct/BioGRID) [PMID 32296183]; ARL13B (IntAct/BioGRID) [PMID 32296183]; ARL6IP6 (IntAct/BioGRID) [PMID 32296183]; ASGR2 (IntAct/BioGRID) [PMID 32296183]; BCL2L13 (IntAct/BioGRID) [PMID 25416956, 32296183]; BIK (IntAct/BioGRID) [PMID 32296183]; BMP10 (IntAct/BioGRID) [PMID 32296183]; C2CD2L (IntAct/BioGRID) [PMID 32296183]; CCDC167 (IntAct/BioGRID) [PMID 32296183]; CCDC34 (IntAct/BioGRID) [PMID 32296183]; CCL4 (IntAct/BioGRID) [PMID 32296183]; CD53 (IntAct/BioGRID) [PMID 32296183]; CD79A (IntAct/BioGRID) [PMID 32296183]; CLRN1 (IntAct/BioGRID) [PMID 32296183]; CYB5B (IntAct/BioGRID) [PMID 32296183]; DHRSX (IntAct/BioGRID) [PMID 32296183]; DNAJC30 (IntAct/BioGRID) [PMID 32296183]; EBP (IntAct/BioGRID) [PMID 32296183]; ERGIC3 (IntAct/BioGRID) [PMID 32296183]; ERP29 (IntAct/BioGRID) [PMID 32296183]; EVI2B (IntAct/BioGRID) [PMID 32296183]; F11R (IntAct/BioGRID) [PMID 32296183]; FAM209A (IntAct/BioGRID) [PMID 32296183]; FAXDC2 (IntAct/BioGRID) [PMID 32296183]; FKBP7 (IntAct/BioGRID) [PMID 32296183].
TMEM86B interacts with FXYD6 (IntAct/BioGRID) [PMID 32296183]; GJA1 (IntAct/BioGRID) [PMID 32296183]; GJA4 (IntAct/BioGRID) [PMID 32296183]; GJA8 (IntAct/BioGRID) [PMID 32296183]; GOLM1 (IntAct/BioGRID) [PMID 32296183]; GPR37L1 (IntAct/BioGRID) [PMID 32296183]; GPX8 (IntAct/BioGRID) [PMID 32296183]; GUCA2A (IntAct/BioGRID) [PMID 32296183]; HIBADH (IntAct/BioGRID) [PMID 32296183]; HSD17B13 (IntAct/BioGRID) [PMID 32296183]; IER3IP1 (IntAct/BioGRID) [PMID 32296183]; IFITM3 (IntAct/BioGRID) [PMID 32296183]; KIR2DL3 (IntAct/BioGRID) [PMID 32296183]; LAPTM4B (IntAct/BioGRID) [PMID 32296183]; LIME1 (IntAct/BioGRID) [PMID 32296183]; LSS (IntAct/BioGRID) [PMID 32296183]; LY6D (IntAct/BioGRID) [PMID 32296183]; MARCHF2 (IntAct/BioGRID) [PMID 32296183]; MFF (IntAct/BioGRID) [PMID 32296183]; MGST3 (IntAct/BioGRID) [PMID 32296183]; MMGT1 (IntAct/BioGRID) [PMID 32296183]; MS4A14 (IntAct/BioGRID) [PMID 32296183]; MSMO1 (IntAct/BioGRID) [PMID 32296183]; MUC1 (IntAct/BioGRID) [PMID 32296183]; NDUFAF1 (IntAct/BioGRID) [PMID 32296183].
TMEM86B interacts with NEMP1 (IntAct/BioGRID) [PMID 32296183]; NINJ2 (IntAct/BioGRID) [PMID 32296183]; ORMDL2 (IntAct/BioGRID) [PMID 32296183]; OTULINL (IntAct/BioGRID) [PMID 32296183]; PEX11G (IntAct/BioGRID) [PMID 32296183]; PGRMC2 (IntAct/BioGRID) [PMID 32296183]; PIGF (IntAct/BioGRID) [PMID 32296183]; PLN (IntAct/BioGRID) [PMID 32296183]; PSCA (BioGRID) [PMID 32296183]; PTPN1 (IntAct/BioGRID) [PMID 32296183]; PTPN9 (IntAct/BioGRID) [PMID 32296183]; RHBDD1 (IntAct/BioGRID) [PMID 32296183]; RHOT2 (IntAct/BioGRID) [PMID 32296183]; RPRM (IntAct/BioGRID) [PMID 32296183]; RTP2 (IntAct/BioGRID) [PMID 32296183]; SEC22B (IntAct/BioGRID) [PMID 32296183]; SERINC2 (BioGRID) [PMID 32296183]; SFRP1 (IntAct/BioGRID) [PMID 32296183]; SFT2D1 (IntAct/BioGRID) [PMID 32296183]; SFXN5 (IntAct/BioGRID) [PMID 32296183]; SLC10A6 (IntAct/BioGRID) [PMID 32296183]; SLC29A2 (IntAct/BioGRID) [PMID 32296183]; SLC35G2 (IntAct/BioGRID) [PMID 32296183]; SLC39A9 (IntAct/BioGRID) [PMID 32296183]; SMIM1 (IntAct/BioGRID) [PMID 32296183].
TMEM86B interacts with SNORC (IntAct/BioGRID) [PMID 32296183]; SSMEM1 (IntAct/BioGRID) [PMID 32296183]; STOM (IntAct/BioGRID) [PMID 32296183]; STX12 (IntAct/BioGRID) [PMID 32296183]; STX6 (IntAct/BioGRID) [PMID 32296183]; STX8 (IntAct/BioGRID) [PMID 32296183]; TEX29 (IntAct/BioGRID) [PMID 32296183]; THAP4 (IntAct/BioGRID) [PMID 32296183]; THBD (IntAct/BioGRID) [PMID 32296183]; TIMM23 (IntAct/BioGRID) [PMID 32296183]; TMEM106A (IntAct/BioGRID) [PMID 32296183]; TMEM107 (IntAct/BioGRID) [PMID 32296183]; TMEM120A (IntAct/BioGRID) [PMID 32296183]; TMEM14A (IntAct/BioGRID) [PMID 32296183]; TMEM14C (IntAct/BioGRID) [PMID 32296183]; TMEM203 (IntAct/BioGRID) [PMID 32296183]; TMEM237 (IntAct/BioGRID) [PMID 32296183]; TMEM248 (IntAct/BioGRID) [PMID 32296183]; TMEM52B (IntAct/BioGRID) [PMID 32296183]; TMEM60 (IntAct/BioGRID) [PMID 32296183]; TMPRSS2 (IntAct/BioGRID) [PMID 32296183]; TMX2 (IntAct/BioGRID) [PMID 32296183]; TREX1 (IntAct/BioGRID) [PMID 32296183]; TSNARE1 (IntAct/BioGRID) [PMID 32296183]; USE1 (IntAct/BioGRID) [PMID 32296183].
TMEM86B interacts with VAMP2 (IntAct/BioGRID) [PMID 32296183]; VAMP3 (IntAct/BioGRID) [PMID 32296183]; VAMP5 (IntAct/BioGRID) [PMID 32296183]; VAPA (IntAct/BioGRID) [PMID 32296183]; ZDHHC22 (IntAct/BioGRID) [PMID 32296183].